K6-linked polyubiquitin modification-dependent protein binding (GO:0071796)
Homo sapiens, miEAA, GO Annotations indirect mature

microRNAs (45):
hsa-miR-124-3p, hsa-miR-155-5p, hsa-miR-192-5p, hsa-miR-197-3p, hsa-miR-27b-3p, hsa-miR-30c-5p, hsa-miR-30e-3p, hsa-miR-3147, hsa-miR-3185, hsa-miR-3190-5p, hsa-miR-335-5p, hsa-miR-373-3p, hsa-miR-375-3p, hsa-miR-3942-3p, hsa-miR-409-3p, hsa-miR-411-5p, hsa-miR-4252, hsa-miR-4425, hsa-miR-4435, hsa-miR-4438, hsa-miR-450b-3p, hsa-miR-4524a-3p, hsa-miR-4524b-3p, hsa-miR-4670-3p, hsa-miR-4755-3p,
hsa-miR-4781-3p, hsa-miR-4802-3p, hsa-miR-494-3p, hsa-miR-5089-5p, hsa-miR-510-3p, hsa-miR-5100, hsa-miR-5580-5p, hsa-miR-6077, hsa-miR-615-3p, hsa-miR-619-5p, hsa-miR-6504-3p, hsa-miR-6513-5p, hsa-miR-6728-5p, hsa-miR-6759-3p, hsa-miR-6823-5p, hsa-miR-6832-5p, hsa-miR-6851-3p, hsa-miR-7-5p, hsa-miR-7151-3p, hsa-miR-769-3p
